# cytoplasmic translational elongation

Organism: Homo sapiens
Source: Gene Ontology annotations
Aspect: biological process
Evidence codes: IEA electronic annotation; NAS non-traceable author statement

The successive addition of amino acid residues to a nascent polypeptide chain during protein biosynthesis in the cytoplasm.

Genes annotated directly (2):
- RPLP2 (ribosomal protein lateral stalk subunit P2): involved in, IEA
- EEF1D (eukaryotic translation elongation factor 1 delta): involved in, NAS PMID:21597468

Further genes annotated to more specific terms (38):
- ABCE1 (ATP binding cassette subfamily E member 1)
- ANKZF1 (ankyrin repeat and zinc finger peptidyl tRNA hydrolase 1)
- ASCC2 (activating signal cointegrator 1 complex subunit 2)
- ASCC3 (activating signal cointegrator 1 complex subunit 3)
- CDK5RAP3 (CDK5 regulatory subunit associated protein 3)
- CUL2 (cullin 2)
- DDRGK1 (DDRGK domain containing 1)
- EIF4E2 (eukaryotic translation initiation factor 4E family member 2)
- ELAC1 (elaC ribonuclease Z 1)
- GCN1 (GCN1 activator of EIF2AK4)
- GIGYF2 (GRB10 interacting GYF protein 2)
- HBS1L (HBS1 like translational GTPase)
- KLHDC10 (kelch domain containing 10)
- LTN1 (listerin E3 ubiquitin protein ligase 1)
- MRPL58 (mitochondrial ribosomal protein L58)
- MTRES1 (mitochondrial transcription rescue factor 1)
- MTRFR (mitochondrial translation release factor in rescue)
- NEMF (nuclear export mediator factor)
- NPLOC4 (NPL4 homolog, ubiquitin recognition factor)
- PELO (pelota mRNA surveillance and ribosome rescue factor)
- PTRH1 (peptidyl-tRNA hydrolase 1 homolog)
- RACK1 (receptor for activated C kinase 1)
- RCHY1 (ring finger and CHY zinc finger domain containing 1)
- RNF14 (ring finger protein 14)
- RNF25 (ring finger protein 25)
- SAYSD1 (SAYSVFN motif domain containing 1)
- SKIC2 (SKI2 subunit of superkiller complex)
- SKIC3 (SKI3 subunit of superkiller complex)
- SKIC8 (SKI8 subunit of superkiller complex)
- TCF25 (TCF25 ribosome quality control complex subunit)
- TRIP4 (thyroid hormone receptor interactor 4)
- TRNT1 (tRNA nucleotidyl transferase 1)
- UFD1 (ubiquitin recognition factor in ER associated degradation 1)
- UFL1 (UFM1 specific ligase 1)
- UFSP2 (UFM1 specific peptidase 2)
- USP10 (ubiquitin specific peptidase 10)
- VCP (valosin containing protein)
- ZNF598 (zinc finger protein 598, E3 ubiquitin ligase)

Identifier: GO:0002182
Parent terms: is a translational elongation; part of cytoplasmic translation
Child terms with annotated genes: rescue of stalled cytosolic ribosome (38); CAT tailing (1)
